GO term: transcription regulator complex
Species: Gallus gallus
Database: Gene Ontology annotations
Description: A protein complex that is capable of associating with DNA by direct binding, or via other DNA-binding proteins or complexes, and regulating transcription.
Identifier: GO:0005667
Parent terms: is a protein-containing complex
Child terms with annotated genes: RNA polymerase I transcription regulator complex (5); NuRD complex (13); transcription repressor complex (57); snRNA-activating protein complex (3); RNA polymerase II transcription regulator complex (194); RNA polymerase III transcription regulator complex (10)
Aspect: cellular component
Evidence codes: IBA biological aspect of ancestor; IDA direct assay; IEA electronic annotation; IMP mutant phenotype; ISS sequence or structural similarity

Genes annotated directly (7):
- MED17 (mediator complex subunit 17): part of, IEA; ISS
- MYOD1 (myogenic differentiation 1): part of, IDA PMID:8035824; IEA
- MYOG (myogenin): part of, IDA PMID:8035824; IEA
- RXRG (retinoid X receptor gamma): part of, IDA PMID:11518807
- SKI (SKI proto-oncogene): part of, IMP PMID:9927733; IBA
- SKIL (SKI like proto-oncogene): part of, IMP PMID:9927733; IBA
- SMAD3 (SMAD family member 3): part of, IEA; ISS

Genes annotated directly: part of, IEA (118):
A0A8V0XME4, A0A8V0XW40, A0A8V0XXN0, A0A8V0XY91, A0A8V0YHD2, A0A8V1ADS8, AATF, ALX1, ANKRD1, ARID5A, ARNT, ARNT2, ARNTL, ARNTL2, ASCL4, ATF4, CCDC160, CDK2, CEBPA, CLOCK, CREG1, CTNNB1, E2F1, E2F2, E2F3,
E2F4, E2F5, E2F6, E2F7, E2F8, EPAS1, ESR1, FOS, FOXP1, FOXP2, FOXP4, GATA2, GATA6, GCM1, GSC, HAND2, HCLS1, HDAC1, HDAC9, HNF1A, HNF1B, HOXA10, HOXA11, HOXB13, HOXD12,
KLF5, LBX1, LHX1, LHX3, LOC112530287, LOC121108244, LOC769000, MED27, MED7, MEF2A, MEF2B, MEIS1, MINA, MLXIPL, MSX1, MTA2, MYF5, MYF6, NAA15, NCOA2, NFYB, NFYC, NKX2-5, NPAS2, PARP1,
PASD1, PBX1, PBXIP1, PKNOX1, POU3F2, POU4F2, PRKDC, PTF1A, PUS1, RB1, RBM14, RBPJ, RBPJL, RXRA, SIN3A, SMAD1, SMAD10, SMAD2, SMAD4, SMAD5, SMAD6, SMAD7, SMAD7B, SMAD9, SNF8,
SOX14, SOX8, SOX9, STAT3, TAF4, TAF4B, TAF7, TBX2, TBX5, TFAP2D, TFDP1, TFDP2, TFEB, TP73, WWTR1, YAP1, ZFHX3, ZFPM1

Genes annotated directly: part of, IBA (32):
A0A8V0YA64 A0A8V0Z7E0 ATF7IP CREBBP DACH2 GPS2 HIF1A JUND LDB1 LDB2 LOC100857637 LOC100858505 LOC107055444 LOC121108224 MIDEAS NCOA6 NFAT5 NFATC1 NFATC3 NPAS4 RCOR1 RCOR3 SIX3 SIX5 SUB1
TCF12 TEAD3 TEAD4 TLE1 TLE3 TRERF1 ZNF541

Genes annotated directly: part of, IBA; IEA (14):
- A0A8V0YCN1
- A0A8V0ZYL9
- DACH1 (dachshund family transcription factor 1)
- EP300 (E1A binding protein p300)
- JUN (Jun proto-oncogene, AP-1 transcription factor subunit)
- NFATC2 (nuclear factor of activated T-cells 2)
- NR4A1 (nuclear receptor subfamily 4 group A member 1)
- NR4A3 (nuclear receptor subfamily 4 group A member 3)
- RARA (retinoic acid receptor alpha)
- RBL1 (RB transcriptional corepressor like 1)
- RBL2 (RB transcriptional corepressor like 2)
- SKOR1 (SKI family transcriptional corepressor 1)
- TCF3 (transcription factor 3)
- YY2 (YY2 transcription factor)

Further genes annotated to more specific terms (203):
ANKRD17, CTBP1, TAF10, TBP, CHD5, NR0B2, LIN52, STAT2, MED22, GTF3C2, MED16, DDX20, TAF1C, LOC419888, CRY2, HDAC2, BACH2, NFYA, TFAP4, GTF2A1, TCF7L1, TAF9, LOC107050721, PPARA, TRIM28,
GTF2H5, BIN1, RARB, CHD4, RUNX1, MED28, INSM2, GLI3, GTF2A1L, MAML1, TBLX1, MED20, NOTCH1, MAX, MLXIP, GATA4, RFXAP, PYGO1, PSPC1, ZBTB32, HIPK2, GTF2A2, CDK7, MED14, CCND1,
A0A8V0ZWT4, GTF2E1, MTA3, A0A8V0YYW8, NONO, SUPT3H, CDX2, NR5A2, TCF7, CREB3L4, GEMIN5, CORO2A, SFPQ, NEUROD1, NR1H3, TADA3, BCL9L, POU4F1, MED1, NCOR1, TAF5L, MNAT1, STAT4, BRF1, HAND1,
POU4F1L, ATF6B, THRA, CREM, MED24, FOSL2, HYAL2, JAZF1, H1-0, MED4, A0A8V0YYC6, TAF12, TAF1, HOXC9, REST, POU3F4, MED18, CEBPD, ETV3, LOC121111906, TAF1D, ATF1, VDR, GMNN, MAF,
NFIL3, POU3F1, SNAPC1, ATF2, MYCN, RFX5, DEPDC1, BDP1, CEBPB, CREBZF, BACH1, TCF7L2, RFXANK, SNAPC4, Pou5f3, KDM1A, GTF2F2, POU1F1, DR1, PRDM10, AR, CBX3, TAF1A, CDK2AP2, STAT1,
A0A8V0ZQH1, TAF2, NFE2L2, CBX5, RBBP7, BCL9, GTF2H3, GTF3C1, MNT, NR5A1, GTF2H1, LOC107050177, POU6F2, POU2AF1, MIER1, BATF3, MED29, NCOR2, TAF8, MED26, A0A8V0YNK0, ASCL1, GTF3C3, WWOX, A0A8V0X4X9,
THRB, GATAD2A, MXI1, POU2F1, A0A8V0X772, GTF3C5, GTF2E2, SNAPC3, LOC428778, ATF7, RBBP4, PHF12, MED15, PPARG, BRF2, STAT5A, RBBP8, CCNH, TAF1B, POU4F3, GTF3C6, PYGO2, RUNX3, MED9, POU3F3,
TAF11, MDM2, RUNX2, MAFF, TBPL1, LIN9, TAF3, TBX15, ERCC3, SP3, ADNP, HNRNPU, DEAF1, MXD3, CTBP2, HDX, MBD3, GTF2H2, HLF, HDAC3, KAT2A, STAT6, GFI1, HOXB9, MTA1,
EIF4EBP3, LIN37, MYC
